microRNA set: ATPase activity coupled
Species: Homo sapiens
Database: miEAA, miRPathDB GO Molecular function mature

microRNAs (14):
hsa-let-7b-5p, hsa-miR-100-5p, hsa-miR-16-5p, hsa-miR-18a-3p, hsa-miR-192-5p, hsa-miR-193b-3p, hsa-miR-197-3p, hsa-miR-26a-5p, hsa-miR-324-3p, hsa-miR-331-3p, hsa-miR-615-3p, hsa-miR-877-3p, hsa-miR-92a-3p, hsa-miR-99a-5p
